Thr101
Homo sapiens, Probes & Drugs

Targets (15):
- ALDH1A1 (aldehyde dehydrogenase 1 family member A1): biochemical pActivity 6.25
- APOBEC3G (apolipoprotein B mRNA editing enzyme catalytic subunit 3G): biochemical pActivity 5.04
- FBXO3 (F-box protein 3): biochemical pActivity 4.95
- FFP: biochemical pActivity 6.25
- G6PD (glucose-6-phosphate dehydrogenase): biochemical pActivity 4.86
- HDAC8 (histone deacetylase 8): biochemical pActivity 6.18
- HTT (huntingtin): biochemical pActivity 4.45
- KDM4E (lysine demethylase 4E): biochemical pActivity 4.95
- LMNA (lamin A/C): biochemical pActivity 4.45
- M18AAP: biochemical pActivity 6.19
- MAPT (microtubule associated protein tau): biochemical pActivity 4.8
- MPI (mannose phosphate isomerase): biochemical pActivity 5.54
- PKM (pyruvate kinase M1/2): biochemical pActivity 4.45
- RORC (RAR related orphan receptor C): biochemical pActivity 5.52
- TB10.70.5800: biochemical pActivity 5.32
